Compounds and their targets, DrugCentral
Organism: Trichophyton rubrum (strain ATCC MYA-4607 / CBS 118892)

efinaconazole: Lanosterol 14-alpha demethylase (F2SHH3; inhibitor; mechanism of action; enzyme)
griseofulvin: Tubulin (F2SG63|F2SZ02|F2SZD3; inhibitor; mechanism of action; structural)
tavaborole: Leucine-tRNA ligase (F2SF18; inhibitor; mechanism of action; enzyme)
